Relations of Homo sapiens TMEM121B in curated interaction databases, through Pathway Commons

TMEM121B interacts with KDM5B (BioGRID) [PMID 19336002].